Organism: Arabidopsis thaliana
Source: Gene Ontology annotations
Aspect: biological process
Evidence codes: IEA electronic annotation

Genes annotated directly (1):
- FDH: involved in, IEA

GO term: formate catabolic process
The chemical reactions and pathways resulting in the breakdown of formate, also known as methanoate, the anion HCOO- derived from methanoic (formic) acid.
Identifier: GO:0042183
Synonyms: formate breakdown; formate catabolism; formate degradation; formic acid catabolic process; formic acid catabolism
Parent terms: is a formate metabolic process; is a monocarboxylic acid catabolic process
